Organism: Mus musculus
Source: miEAA, miRPathDB GO Biological process mature

microRNAs (1):
mmu-miR-3078-5p

microRNA set: mucosal-associated lymphoid tissue development
